Disease: Anaplastic oligodendroglioma
Species: Homo sapiens
Database: Orphanet rare diseases and associated genes
Description: A rare glial tumor characterized by a grade III oligodendroglial tumour with focal or diffuse anaplastic features. It typically occurs in the supratentorial white matter. Histologically, the cells are enlarged and epithelioid with pleomorphic and increased size nuclei, a vesicular chromatin pattern and prominent nucleoli. Most patients present with seizures.
Identifier: ORPHA:251630
Parent terms: is a Oligodendroglial tumor

Associated genes (2):
- IDH2 (isocitrate dehydrogenase (NADP(+)) 2): biomarker tested, PMID:23681562 PMID:19228619 PMID:19554337
- POT1 (protection of telomeres 1): major susceptibility factor, PMID:25482530
